Organism: Mus musculus
Source: MSigDB 2026.2.Mm, Mammalian Phenotype Ontology

Members (850):
1700010I14Rik, 1700052I22Rik, 4930451I11Rik, 4930590J08Rik, Abca1, Abca2, Abcb4, Abcd1, Abl2, Acadl, Acbd5, Acd, Ace, Acox1, Acrbp, Acsl4, Actrt1, Actrt3, Acvr2a, Adam2, Adam24, Adam5, Adam7, Adamts1, Adamtsl2,
Adcy3, Adcyap1, Adcyap1r1, Adgrg1, Adgrg2, Adra1b, Aff1, Agtpbp1, Ahr, Aire, Airn, Ak9, Akap1, Akap13, Akap4, Akr1c18, Akt1, Aldh2, Alkbh1, Alkbh5, Alppl2, Alx3, Ambp, Amh, Amhr2,
Ank, Ankrd31, Ano5, Ap1g1, Ap3b1, Ap3d1, Apaf1, Aplnr, Apob, Aprt, Aqp2, Aqp4, Ar, Arb2a, Arhgap1, Arhgdia, Arid4a, Arid5b, Arsa, Arsb, Asb4, Ash1l, Asph, Aspm, Astl,
Atad2b, Atat1, Atcay, Atf4, Atn1, Atp2a2, Atp7a, Atp7b, Atp8b3, Atxn2, Aurkc, B3gnt5, B4galt1, Baz1b, Bckdk, Bcl2l1, Bcl6, Bdnf, Best1, Bmp15, Bmp2, Bmp4, Bmp8a, Bnc1, Borcs7,
Brip1, Btrc, Bub1, Cables1, Cabs1, Cabyr, Cacna1a, Cacna2d2, Cacnb4, Camk4, Canx, Car2, Cask, Catsperz, Cav1, Cbs, Ccdc87, Ccna1, Ccnb2, Ccne2, Ccs, Cd24a, Cd320, Cd59b, Cd9,
Cdc14a, Cdc14b, Cdc20, Cdh23, Cdk2, Cdk4, Cdk5rap2, Cdk6, Ceacam10, Celf1, Celsr1, Cenpb, Cenpv, Cep250, Ces5a, Cfap97d1, Cfb, Cftr, Chd7, Chdh, Chrna7, Chst10, Chst15, Chtf18, Cibar1,
Clcn1, Clcn3, Clic4, Clip1, Cln8, Clspn, Clxn, Cmtm4, Cnbd2, Cntnap1, Cobl, Col1a1, Col4a1, Cox6b2, Cpe, Cpeb1, Cpeb3, Crem, Crisp2, Crybb2, Csf1, Csf1r, Csf2, Csgalnact1, Csl,
Cst3, Ctnna2, Ctnnb1, Cul4a, Cux1, Cxcl14, Cylc1, Cyp17a1, Cyp19a1, Cyp2c70, Cyp2j5, D6Ertd527e, Dcaf8, Dcn, Dcx, Ddc, Ddhd1, Ddr2, Defb19, Dido1, Dio3, Dlk1, Dll3, Dmbx1, Dmc1,
Dmd, Dnah11, Dnah17, Dnah3, Dnaja1, Dppa3, Dppa4, Drd2, Dse, E2f4, E330023G01Rik, Edaradd, Efcab5, Efcab9, Efemp1, Efna5, Ehd4, Eif2ak4, Eif2s2, Eif4h, Elovl2, Emc10, En2, Enkur, Epha4,
Ephb6, Eqtn, Ercc2, Ercc6l, Erp29, Esr1, Esr2, Etnk2, Exosc10, Ezhip, F10, F13a1, Faap20, Fam170a, Fam209, Fanca, Fancc, Fance, Fancg, Fau, Fbn2, Fbxo38, Fech, Fer1l5, Fgfr2,
Fgfr3, Fhl2, Fign, Fkbp4, Flna, Fmn2, Foxa2, Foxa3, Foxl2, Foxn1, Foxo3, Frem2, Frey1, Fshr, Fst, Fus, Fzd1, Gabbr1, Gabra1, Gabrb3, Gabrd, Gabre, Gabrg2, Galt, Gamt,
Garin1a, Garin5a, Garin5b, Gas2, Gata5, Gata6, Gba2, Gcgr, Gdf5, Gh, Ghr, Ghrh, Ghrhr, Gja1, Glb1, Glrb, Gm773, Gmcl1, Gnaz, Gnrhr, Gpd2, Gpr3, Gprc6a, Gpx4, Gpx5,
Greb1, Grem2, Grhl2, Gria3, Grid2, Grin1, Grm1, Grm7, Gsta4, Gt(ROSA)26Sor, Gtf2i, Gykl1, H1f7, H2-Ab1, H3f3a, H3f3b, Hadh, Hba-x, Hcst, Hdac2, Helq, Herc2, Herc4, Hexa, Hip1,
Hmces, Hmgb2, Hmmr, Hmx3, Hook1, Hoxa10, Hoxa11, Hoxd13, Hsd17b1, Hsd17b3, Hsd17b4, Hsf2, Hsf2bp, Hspa4l, Htr2b, Ica1l, Ifitm5, Ifng, Iftap, Igf2r, Igfals, Igfbp7, Ikbkg, Il11ra1, Il1rn,
Immp2l, Inha, Inhba, Inhbb, Inka1, Inpp5b, Insl5, Insl6, Insm2, Ip6k3, Iqcf1, Irgc, Irs2, Irs4, Itgb3, Izumo3, Kat6a, Kcnj6, Kcnma1, Kcnn2, Kctd13, Kdm5b, Khdc3, Khdrbs3, Kif18a,
Kif9, Kit, Kitl, Kmt2a, Kmt2b, Kmt2c, Kmt2e, Knstrn, Kpna1, Kpna4, Kpna7, Krt8, Ky, Lamp2, Lancl1, Large1, Lats1, Lbh, Lbr, Lcn2, Lcn9, Ldhc, Leat1, Lep, Lepr,
Lfng, Lgr4, Lhcgr, Lhfpl2, Lhx3, Lig4, Lin28a, Lipc, Lipe, Lmna, Lmtk3, Lpar3, Lpp, Lrp4, Lrp8, Lrpap1, Lrrc52, Lrriq1, Lum, Lztfl1, Maf1, Mafb, Magel2, Mak, Map1b,
Map3k2, Mapk8ip2, Mark2, Mbd2, Mbtps1, Mc4r, Mcoln3, Mdc1, Mecom, Mep1a, Mep1b, Mettl23, Mettl4, Mex3b, Mfge8, Mfsd6l, Mgat2, Mgrn1, Mir202, Misfa, Mitf, Mmel1, Mmp12, Mmp9, Mos,
Mpp1, Mpst, Mrc1, Mre11a, Mrnip, Mtdh, Mtf2, Mtm1, Mtmr14, Myc, Myo6, Myo7a, Naa10, Nacc1, Nat1, Ncald, Ncoa2, Ncoa3, Ncoa5, Ncoa6, Ndrg3, Ndufs6, Nek1, Nemp1, Nf1,
Nfatc3, Nfe2l2, Nfia, Nfkb2, Nherf1, Nhlh2, Nkd1, Nkd2, Nkx1-1, Nkx2-2, Nlrp2, Nlrp3, Nlrp4f, Nos1, Nos2, Nos3, Npc1, Npepps, Npm2, Npr2, Npr3, Nr1d1, Nr2c2, Nr2e1, Nr2f2,
Nr5a2, Nrarp, Nrg2, Nrp2, Nsmf, Nsun7, Numbl, Nup107, Nxf2, Oas1d, Oca2, Odf2, Odf4, Olfm1, Ophn1, Oprm1, Or4m1, Otc, Otog, Otx2, Ovol1, Oxtr, P2rx1, Pa2g4, Pacsin1,
Pah, Pank2, Panx3, Pappa, Parp1, Parp11, Pate4, Patl2, Pax6, Pcsk1, Pcsk2, Pcsk4, Pcyt1b, Pde4d, Pdgfb, Pdgfd, Per1, Per2, Pex7, Pfn3, Pgk2, Phf13, Pi4k2a, Pik3cb, Pin1,
Pip5k1a, Pip5k1b, Pitx3, Piwil4, Pkhd1, Pla2g3, Pla2g4a, Pla2g6, Plag1, Plcb1, Plcz1, Plg, Pltp, Pmp22, Pole4, Polg, Polr3h, Pomgnt1, Por, Postn, Pot1a, Pot1b, Pou4f3, Pou5f2, Ppard,
Pparg, Ppp1r13l, Ppp5c, Pramel1, Prdm9, Prkaa1, Prkar1a, Prkce, Prkg1, Prkra, Prl3c1, Prl7d1, Prlr, Prss50, Prss54, Prss55, Psip1, Psme4, Ptger2, Ptgs2, Ptp4a2, Ptpn11, Ptprs, Pttg1, Ptx3,
Pum1, Qki, Rabggta, Rad18, Rad21, Rad21l, Rad23b, Rad50, Rad51c, Ramp2, Rap1b, Rapgef6, Rarg, Rcan1, Relb, Reln, Rem2, Rfwd3, Rhbdf2, Rhcg, Rhobtb3, Rif1, Rit1, Rln1, Rnf111,
Rnf133, Rnf138, Rnf141, Rnf168, Rnf8, Ropn1, Ror2, Rora, Rpl38, Rpl39l, Rps21, Rspo1, Rspo2, Rxfp1, S1pr2, S1pr3, Safb, Sat1, Scai, Scaper, Scara5, Scd1, Scd2, Scn1a, Scyl1,
Sec23ip, Selenop, Semg1, Serpinc1, Serpine2, Setd3, Setx, Sf3b1, Sfrp4, Sgms1, Sgta, Sh2b1, Shank1, Sharpin, Shcbp1l, Siah1a, Sirt1, Sirt6, Six6, Slc11a2, Slc12a2, Slc13a1, Slc22a14, Slc25a28, Slc2a3,
Slc2a8, Slc30a1, Slc34a1, Slc35c1, Slc6a5, Slc6a6, Slc7a7, Slirp, Slx4, Smad1, Smad3, Smad5, Smad7, Smarcad1, Smc6, Smpd3, Sms, Snai2, Sod1, Sox17, Sox2, Sox3, Sox8, Sp4, Spaca4,
Spag11a, Spag6l, Spag9, Spata2, Spata33, Spata46, Spatc1l, Spidr, Spink2, Sppl2c, Sppl3, Spred2, Spta1, Srd5a1, Sting1, Stk35, Stk39, Strada, Strbp, Stub1, Stx2, Sulf2, Sult1e1, Surf1, Sycp2,
Sycp2l, Sycp3, Sypl1, T, Tac2, Tacr3, Taf7l, Taldo1, Tbx15, Tbx3, Tbx6, Tcf23, Tcfl5, Tcl1, Tekt4, Tent5a, Tent5b, Terc, Tert, Teshl, Tet1, Tex19.1, Tex44, Tgif1, Thbs1,
Thra, Timp1, Tinagl1, Tinf2, Tiparp, Tk1, Tkt, Tm9sf5, Tmco1, Tmem203, Tmem263, Tmem95, Tmprss6, Tmub1, Tnfaip3, Tnfsf11, Tnp1, Tnp2, Tns1, Tns2, Top3b, Tppp2, Tpst1, Traf4, Trappc9,
Trex1, Trim28, Trim32, Trim66, Trp53bp1, Trp73, Trpc5, Trpv6, Tshr, Tsix, Tsn, Tsnaxip1, Tspyl5, Tssk4, Tsx, Ttc21a, Ttc29, Ttc6, Ttll5, Tubb2b, Txnrd3, Tyrobp, Tyrp1, Ubap2l, Ube2q1,
Ube2w, Ube3a, Ube3b, Ubr2, Upk1a, Usf2, Usp1, Usp19, Usp2, Usp26, Usp29, Vasn, Vdr, Vegfa, Vgf, Vipr2, Wdr11, Wdr48, Wdr62, Wee2, Wfs1, Wipf3, Wnt3a, Wnt6, Wt1,
Wwox, Wwtr1, Xkr8, Xpa, Xrcc5, Xrcc6, Ythdf2, Ywhae, Zbed3, Zbtb16, Zbtb7b, Zc3h14, Zc3hc1, Zeb1, Zfp105, Zfp318, Zfp42, Zfx, Zfy2, Zic3, Zmym3, Znhit3, Zp1, Zpbp2, Zscan10

Gene set: MP_REDUCED_FERTILITY
diminished physiological ability to produce live offspring
Exact source: MP:0001921
